Organism: Homo sapiens
Source: Human Phenotype Ontology gene annotations

Genes with this phenotype in their diseases (7):
- ATXN1 (ataxin 1): spinocerebellar ataxia type 1 (OMIM:164400)
- ATXN2 (ataxin 2): spinocerebellar ataxia type 2 (OMIM:183090)
- ATXN3 (ataxin 3): Machado-Joseph disease (OMIM:109150)
- EEF2 (eukaryotic translation elongation factor 2): spinocerebellar ataxia type 26 (OMIM:609306); Spinocerebellar ataxia type 26 (ORPHA:101112, very frequent)
- POLR3B (RNA polymerase III subunit B): leukodystrophy, hypomyelinating, 8, with or without oligodontia and/or hypogonadotropic hypogonadism (OMIM:614381, 4/4)
- RFC1 (replication factor C subunit 1): cerebellar ataxia with neuropathy and bilateral vestibular areflexia syndrome (OMIM:614575)
- STXBP1 (syntaxin binding protein 1): developmental and epileptic encephalopathy, 4 (OMIM:612164)

Phenotype: Impaired horizontal smooth pursuit
An abnormality of ocular smooth pursuit characterized by an impairment of the ability to track horizontally moving objects.
Identifier: HP:0001151
Synonyms: Abnormal horizontal ocular pursuit; Impaired horizontal visual pursuit
Parent terms: is a Impaired smooth pursuit
